# transmedullary neuron Tm16

Organism: Drosophila melanogaster
Source: Alliance of Genome Resources curated wild-type expression

Transmedullary wide-field neuron that terminates in lobula layers 4, 5 and 6 with fine arborizations, and with bleb-type arborizations in layers 5 and 6. It displays fine arborizations in medulla layers M1, M3, M4, M5, M8 and M9, and has bleb-type arborizations in layers M3, M4, M5, M8 and M9 (Morante and Desplan, 2008; Fischbach and Dittrich, 1989).

Genes expressed here (2):
- ap (apterous): (adult stage, in situ reporter) PMID:18403201
- DIP-epsilon (Dpr-interacting protein epsilon): (adult stage, in situ reporter) PMID:30467080

Identifier: FBbt:00003804
Synonyms: Tm16
Parent terms: is a wide field transmedullary neuron
